Gene set: genetic hypertension
Species: Homo sapiens
Database: Enrichr library DisGeNET
Set type: genes associated with a disease
Resource: https://www.disgenet.org

Genes (29):
LPAR2, CHGA, RNU1-4, WNK4, PTH, ACKR3, EDNRA, CLCN6, CXCR6, AGT, ADRA2B, PPP3R1, GNB3, BRS3, PTHLH, PLOD1, EDN1, ACE, LPL, REN, ADRA1A, MIR22, CHEK2, ADRB2, HSD11B2,
GPR42, WNK1, SSTR4, CUL3
